Organism: Caenorhabditis elegans
Source: Gene Ontology annotations
Aspect: molecular function
Evidence codes: IBA biological aspect of ancestor; IDA direct assay; IMP mutant phenotype

Genes annotated directly (4):
- ttll-11 (Tubulin polyglutamylase ttll-11): enables, IMP PMID:27635036; IBA
- ttll-4 (Tubulin polyglutamylase ttll-4): enables, IMP PMID:27635036; IDA PMID:32747782; IBA
- ttll-5 (Tubulin polyglutamylase ttll-5): enables, IBA
- ttll-9 (putative tubulin polyglutamylase ttll-9): enables, IBA

GO term: tubulin-glutamic acid ligase activity
Catalysis of the posttranslational transfer of one or more glutamate residues to the gamma-carboxyl group(s) of one or more specific glutamate residues on a tubulin molecule.
Identifier: GO:0070740
Synonyms: tubulin glutamylase activity; tubulin-glutamate ligase activity
Parent terms: is a protein-glutamic acid ligase activity
